autoimmune gastritis
Rattus norvegicus, Rat Genome Database disease ontology annotations

An autoimmune disease of gastrointestinal tract that is located in the stomach.

Identifier: DOID:0040090
Parent terms: is a autoimmune disease of gastrointestinal tract; is a stomach disease
Evidence codes: ISO sequence orthology

Genes annotated directly (1):
- Atp4b (ATPase H+/K+ transporting subunit beta): ISO PMID:7517707; ISO PMID:8393475
